Organism: Homo sapiens
Source: Harmonizome dataset GO Biological Process Annotations 2015
Set type: biological process

Genes (15):
CAMTA2 CSRP3 GATA4 GATA6 HDAC4 HEY2 HTR2B INPP5F KDM4A KLF15 MEF2C NPPA RYR2 TCAP TTN

Gene list: cardiac muscle hypertrophy
The enlargement or overgrowth of all or part of the heart muscle due to an increase in size of cardiac muscle cells without cell division. (Gene Ontology, GO_0003300)
Link: http://amigo.geneontology.org/amigo/term/GO:0003300
